imaginal disc fusion (GO:0046528)
Drosophila melanogaster, FlyEnrichr library GO Biological Process GeneRIF

Set type: genes linked to the term through PubMed papers that mention both

Genes (16):
- alpha-Cat (alpha Catenin)
- car (carnation)
- crb (crumbs)
- CSN3 (COP9 signalosome subunit 3)
- dlp (dally-like)
- dpp (decapentaplegic)
- Dref (DNA replication-related element factor)
- ds (dachsous)
- ft (fat)
- hh (hedgehog)
- htt (huntingtin)
- magu (magu)
- Mlf (Myelodysplasia/myeloid leukemia factor)
- N (Notch)
- SkpA (SKP1-related A)
- wg (wingless)
